Relations of Saccharomyces cerevisiae ATF2 in curated interaction databases, through Pathway Commons

ATF2 interacts with SSA1 (IntAct) [PMID 19536198]; YIF1 (IntAct/BioGRID) [PMID 18719252].